Dengue virus 3 Sri Lanka/1266/2000: curated Gene Ontology annotations
Source: UniProt-GOA
Evidence codes: EXP inferred from experiment; ISS sequence or structural similarity

5'-3' RNA polymerase activity (molecular function, GO:0034062)
- pol (Genome polyprotein): enables, EXP PMID:24025331

methyltransferase cap1 activity (molecular function, GO:0004483)
- pol: enables, EXP PMID:26578813

extracellular region (cellular component, GO:0005576)
- pol: located in, ISS

host cell cytoplasm (cellular component, GO:0030430)
- pol: located in, ISS

host cell endoplasmic reticulum membrane (cellular component, GO:0044167)
- pol: located in, ISS

host cell mitochondrion (cellular component, GO:0033650)
- pol: located in, ISS

host cell nucleus (cellular component, GO:0042025)
- pol: located in, ISS

virion membrane (cellular component, GO:0055036)
- pol: located in, ISS

symbiont-mediated activation of host autophagy (biological process, GO:0039520)
- pol: involved in, ISS
